Organism: Drosophila melanogaster
Source: Alliance of Genome Resources disease annotations
Evidence codes: IEA electronic annotation

Associated genes (1):
- Lpin (Lipin): implicated via orthology, IEA based on LPIN2 (Hsa)

Disease: Majeed syndrome
An autoinflammatory disease characterized by characterized by chronic recurrent multifocal osteomyelitis (CRMO) and congenital dyserythropoietic anemia that has material basis in homozygous mutation in the LPIN2 gene on chromosome 18p11.
Identifier: DOID:0061224
Synonyms: chronic recurrent multifocal osteomyelitis 1, with congenital dyserythropoietic anemia, with or without neutrophilic dermatosis; Chronic recurrent multifocal osteomyelitis, congenital; Chronic Recurrent Multifocal Osteomyelitis, Congenital Dyserythropoietic Anemia, and Neutrophilic Dermatosis; chronic recurrent multifocal osteomyelitis-congenital dyserythropoietic anemia-neutrophilic dermatosis syndrome; Congenital dyserythropoietic anemia and chronic recurrent multifocal osteomyelitis; CRMO1
Parent terms: is a autosomal recessive disease; is a autoinflammatory disease; is a chronic recurrent multifocal osteomyelitis; is a congenital dyserythropoietic anemia
